# PMC10319804-41467 2023 38747 MOESM7 ESM.xlsx-Genes Down-Gene Name

Organism: Homo sapiens
Source: Enrichr library Rummagene signatures
Set type: gene sets mined from supplementary tables of open-access papers
Resource: https://rummagene.com/

Labelled down (1376):
H2BC11, SNRNP40, SENP3, CYP51A1, CORO2A, HAUS5, PRRT4, CCDC15, NDUFA6, ZBTB48, LDHA, PYGB, EIF2S1, RIMS3, MRPS10, IFFO2, RGS9, NRARP, MRPL47, PPP1CA, FH, VANGL1, RGS8, UQCRC2, RNF26,
ZNF608, SF3A3, EPB41L2, HS3ST5, CBFA2T3, PRPF19, DCLK2, TBL2, TAF6, RPRM, ERFE, FAM171A1, MRPL17, AKR1C3, MYRIP, IRX5, TADA2B, GIPR, KIF14, WEE1, NDUFS1, KIRREL2, NCOA5, SLC1A4, CAPRIN1,
GPT2, KCNT2, SEMA6B, ITPKB, AKR1C2, KNTC1, PDS5A, ING5, RND3, MCM2, CPA1, PROX1, PCDH19, PPM1G, SHMT1, TMEM14EP, H2BC13, ZFYVE9, KIAA1614, SALL1, CCHCR1, GALNT13, BORA, RRP7BP, MYOCD,
HSP90AA4P, ASPM, LSAMP, NUTM2E, AFMID, CCT7, PDE5A, NRAS, ADM2, H3-5, VSTM2B, SNX22, BTBD6, JAM3, RFC5, CLVS1, FLRT2, HNRNPCL4, OSBPL6, IGDCC3, DAPK2, LRRC42, ERCC4, HPDL, E2F2,
NFIL3, KIF5B, SLC38A1, SLC31A1, PSTPIP1, NUTM2F, ARHGAP25, IGSF1, PHLPP1, MDH1, CNOT12, HR, EIF2B3, GSE1, HACD3, CORO1A, GNB3, EIF2S3, HSDL2, HPS3, CDKAL1, CEP55, TIMM29, VPS45, XXYLT1,
UBR7, SLC24A3, MRPS17, PLCB3, RANGAP1, PSMC3IP, NECTIN1, VAT1L, RAD51AP1, CCNF, TNNT2, TPX2, H1-2, NHSL1, FANCE, PAQR4, ATP5F1B, CCDC136, BIRC5, TACC2, RAE1, TSPAN15, KIF21B, NUP155, COX5A,
PTP4A3, NUAK1, TRA2B, MAPK1IP1L, TRABD2B, RBBP4, STT3B, BORCS8, KDELR1, ABL2, CHAF1B, CSRP1, H1-0, MAB21L1, HSP90B1, PLXNC1, CCDC6, NTMT1, ICMT, ATP5F1C, GRIN2D, NUP85, HES6, ESRRG, VIRMA,
COL13A1, HSD11B2, ANP32A, GUCY1A2, TCF3, TP73, CDK9, DSCC1, SLC35B1, FNDC5, NKAIN3, CSGALNACT1, HSPA5, TROAP, GLDC, RCOR2, KLHL14, HYI, POMT1, MAP6, DNAJA1, DGCR8, RTKN2, H4C16, GINS2,
SIX2, MAGT1, NRM, PGP, DIAPH3, HMGB3, UTP4, MRPS22, NECTIN3, INHBE, TBX18, CBX1, MRPL40, HYOU1, CAMK2A, AURKA, PFAS, FAM163B, DLL1, TMEM39B, STX1A, TSHZ1, H4C15, PDE4D, ABCD2,
ABHD11, AFAP1, TBCE, TMEM164, DUT, RELL1, POLA2, NCAPH, DHX33, PDIA4, MRPS16, RPP25, CELSR2, ARPC4, TRPM3, BMP2, CENPM, MFAP4, NBN, LRRC3B, NVL, ARHGEF10L, APC, SLIT3, RIMS4,
PDLIM1, PEX26, DNMT3A, MRPS15, CEP152, HEG1, NCAPH2, ILRUN, HAUS7, HILPDA, AURKB, MED27, NUDT1, SOX4, LSM12, B3GLCT, PDCD5, PDIA5, RFC2, PPFIA4, UGDH, SYT7, RAD51C, IGFBPL1, CDCA8,
PTTG2, KLF12, H4C8, DRD2, GATM, FRMPD1, RMI1, ARHGAP19, MACROH2A1, RFC3, GALNT12, DBH, CCNB2, NBEA, DKC1, NDUFA8, TMEM14B, ZC3HC1, ARL16, RPL5, ENOX2, PRIMPOL, CISD3, BMP3, PLXNA4,
USP28, HASPIN, SLITRK4, BLM, ARHGAP11A, INCENP, TNS3, JPT2, WDR76, TRAM2, RAPH1, LIMS2, MBNL3, NAXD, MCC, PPIB, ASS1, MANF, MARCHF3, ZDHHC22, EMP2, ENC1, SYNE3, ATP2B3, MIX23,
MTSS1, EBNA1BP2, ERN1, PDE7A, NTRK1, ADAMTS14, PRODH, ELP6, PHF10, MRTO4, PLXDC2, SLC38A5, ADAMTS5, CCT2, KCNC1, ACAA2, PRDX3, CLNS1A, KIF22, PIM1, CA12, PAG1, SCEL, BUB1, DYRK2,
KIF18B, UBE2S, TWIST1, DACT1, LIMCH1, SYNGAP1, CXCL12, NEUROD4, CYYR1, PTPN1, LIFR, PTPRD, SET, ITGA8, HADH, INKA2, SMCO4, RPA1, GTF3C4, KNL1, PIGBOS1, EBF1, UQCRFS1P1, CLSPN, H4C4,
MPHOSPH9, NEK2, YWHAE, NGFR, GPR27, HAUS2, ADGRG1, GEN1, PRMT7, WDR5, TGFB3, STAM, DLAT, SPAG1, ECRG4, ARFGAP2, CENPA, CTNNAL1, FMC1, DENND10P1, MRPL9, MCUR1, RAD51, FLNC, RAB18,
CDK4, HAUS6, RCC1L, INTS8, FANCD2, PDSS1, DARS2, GOT2, CARHSP1, EPB41L5, MCM3AP, PHF19, PIGX, UTRN, CCDC97, RACK1, CDK2, BTRC, SASS6, CRKL, SKA3, SPATS2L, MYBL2, LEO1, ALDH1L2,
ANAPC7, RAB32, PFDN1, TSC22D2, EXOSC1, MAL2, BTF3, ASF1B, CCNB1, CSMD2, GLTP, ABCA6, VSTM2A, ATP2A2, PPP1R17, OSBPL8, CDKN3, RAB26, PIK3AP1, FAM168B, ZMYM4, UBE2T, UNC5D, SEC11A, PIK3R4,
CALR, SAMM50, RANBP1, PEG3, CRLF3, CHRNG, NELL1, MRPS18A, PCDH17, KCNG1, CDC6, ELOVL2, UBE2N, RPL7L1, ILKAP, TMEM14DP, DNMT3B, RBX1, IFT52, NUSAP1, ZNF106, PPM1N, KLF13, CDK6, UBTF,
ROR2, NAGA, CENPB, MLEC, DYNC1LI2, IPO5, GINS4, TICRR, SCN1B, PDHB, DPF1, ITPRID1, KNSTRN, PLPPR4, FANCC, RAB42, ALYREF, RNASEH2B, YWHAQ, POLR2J, PTGFR, CCDC85C, PIF1, AKR1C4, MKRN2,
EPHB2, SMDT1, POLR2J3, CLN6, EIF4A3, ALG8, AUTS2, TBC1D19, NEUROD1, NDUFB1, CCM2L, HRAS, DBNDD1, FAM222A, TMEM101, PYGL, GABPB1, SARDH, FARSB, FKBP3, NEURL1B, ANKS6, H4C1, ADCY8, MAP7D3,
CKAP5, ECD, SLAIN1, GGT5, NR2F6, MAGI2, ALG5, EYA2, TRPC3, REPS1, SPDL1, TTLL3, TAGLN3, SORCS2, HNRNPD, DPYSL2, H2AC8, H4C2, HARS1, MPRIP, CBFB, DNAJC11, SRPK1, EFNA5, ADPRHL1,
EIF3A, ZIC3, ISOC1, SHB, ZEB1, UBA2, COMMD4, PCK2, PSAT1, CENPN, DHFR2, SUZ12, SLC24A2, TIMM23B, NOTUM, IP6K3, H4C3, LIPT2, FZD1, ARSJ, LZTS1, ATP2A3, ZNRF3, PYCR1, CEP112,
CTSL, RBM15B, RMDN3, TMSB4X, GINS1, NEXMIF, CXXC5, RUMY4, RPS7, SHF, ZHX1, UBE2NL, LGALS1, RNF20, TNFRSF25, POLR3C, RUMY1, YWHAB, MAGI1, CDH11, CCT8, NOMO2, GNA13, CHRNA1, TRIM9,
EFR3B, TAPT1, CERS5, ATOH8, DTYMK, CHRNA3, TMEM200A, PHLDB2, PPM1E, BZW2, CDC20, RIOK3, CCDC68, CPSF4, DCX, TFAM, GDF7, ANKRD65, ERCC1, CDH23, MRPL2, UNK, TLE1, ANTXR2, PROM1,
USP41P, ZIC1, GPD2, HTR3A, PCNA, S100PBP, NKD1, SHMT2, ANKLE2, EML4, ATAD5, C1QL1, CBLN2, DENND10, SPON1, TCTN2, FUS, CDH15, PTTG1, NHLRC2, XBP1, RHOBTB3, ADSL, THSD7B, KPNA2,
KCNJ2, LSM3, SHD, FAM174B, ESPL1, PREX1, TOP3B, GALNT16, CCNA2, CDC23, BOC, SEMA3C, TOP2A, ARHGEF26, TMCC3, SYTL4, EBP, ACAT2, MCM6, TGFBR3, MCM5, SCD, SLBP, HRK, ADAMTS8,
CD27, TENT4A, GSPT1, TIAM2, ENOX1, ARL6IP1, GRID2, LRR1, RRM1, LPGAT1, H3-3A, PIK3C2B, WNT5A, FUBP3, RIMBP3B, KANK4, MRPL20, DLK1, WDR26, PC, PA2G4, CRACDL, ECE1, GMPPB, SIM1,
SH3BP1, ATP1B1, H4C5, NUP43, NCAN, SLC6A2, RFTN1, RHNO1, DNMT1, NGF, NUTM2A, MGAT2, KATNA1, RBFOX3, MCM4, TLX1, SYT1, ADAT1, STAP2, PLK1, PKNOX1, CCM2, GEM, ZWINT, VEGFC,
KIAA1217, ARG2, SEZ6, BLTP3A, CCDC59, STMN3, CABLES2, LRIG1, PBK, CNDP2, MIOS, DSN1, PIMREG, KCNH1, HMGB1, E2F7, HAUS1, SUSD2, ITPRIPL2, KDM1A, RBMX, NANOS1, ZFPM2, ENDOD1, NOMO1,
HNRNPAB, SRSF3, DCP2, DKK3, ZNF451, CHSY1, LIPG, OGFRL1, NFATC4, NAGLU, HAT1, CEP72, RIPOR1, RRP7A, ZNF689, TIPE1, PGM2, RUSC1, STC1, BASP1, HERPUD1, CCDC167, SIPA1L2, DNM1L, LYN,
SSH3, TYMS, PEG10, RANGRF, PANK2, UQCRFS1, TADA3, NUCKS1, NCAPG, UNC5A, DDX39A, RASSF1, ETV6, TMX1, CANX, FGFR2, PLIN3, IMMT, CNTNAP4, CNTFR, KIFC1, NUTM2B, H2AC4, MRAP2, PRR11,
RYR3, NUDT21, AKAP11, DIPK1B, PWP1, BRIP1, EMC8, CWF19L1, EFNB2, HMBS, FANCG, FAIM2, PRC1, OLFM1, TREX2, CAND2, FAT3, NARS1, EIF4EBP2, PSMD7, ITPR2, NAA15, TPPP3, SYP, PRSS35,
SCN5A, SPTSSB, LYAR, ABCA5, CNOT9, FADS2, HNRNPH3, SLC38A12, HMGN2, CIT, EIF2S3B, SEC61G, CDCA5, PDIA3, RNF17, MAD2L2, PRKG2, CALM1, LFNG, CSE1L, HSPH1, TK1, SYT17, SPEM1, CDC25B,
RPN1, RAB27B, PBX2, EIF2S2, FSTL5, CD248, TACO1, DDX46, LOXL4, CHAF1A, ARHGAP22, PTTG3P, TESC, RRP1B, RFC1, GPRC5B, DRG1, KMT5A, PROKR1, MPP2, KIF11, SMIM18, LRFN1, XPO7, LRRC4C,
MCM10, SGCD, SEC23B, PXMP2, HNRNPM, GAS1, ALX4, RACGAP1, DLX3, GRM4, DENND1B, RMI2, FBXO45, CACNB2, DTL, FBXO5, DHTKD1, ANKRD33B, ASRGL1, COQ5, HNRNPF, MTFP1, STIL, MSI1, XPO4,
SCRN1, CHRND, HSP90B2P, CCDC3, GNL2, DUSP7, GPR26, VIPR1, CDCA2, ARRB2, SLIT1, PKN3, ZC3H12C, TIMM50, SIX1, NUP54, DHFR, ST6GALNAC5, NUDT4, PDGFRA, BAALC, KIF2C, NRIP1, EGFLAM, VGLL3,
PGAM5, ATAD2, SULF1, SMIM10L1, ROR1, RYR2, TIMM44, JMJD4, MKI67, RASSF3, CKAP2, TIMM23, SSRP1, MTCH2, INSRR, MFNG, POLA1, USP1, MTDH, RERG, H4C11, EXOSC9, CD207, H2AZ1, ITGA9,
ASIC4, ABHD14A, XRCC3, CNOT10, KCNB2, CDK5RAP1, DLGAP5, EIF3B, PRADC1, CELF2, STOML2, NET1, SRRM4, MAPK1, HLCS, B3GALT1, DLL4, HSPA12A, API5, SLC25A16, IFI44, PDLIM2, MICAL1, SLC37A4, MMGT1,
PIGA, MED9, DLL3, LPIN2, TUG1, PPARGC1A, CCNA1, USB1, PRKCH, TMEM203, APCDD1, VMP1, SAE1, TBCD, ETF1, CDCA3, THOC7, E2F1, USP37, ZCCHC24, CERKL, RBM17, RGS7, CIB2, FGF10,
DDX19A, HSPA14, CITED1, NR3C2, COG4, NUBP1, FANCA, EML2, TSPAN18, NUTM2D, GLIPR2, ENDOG, CD151, CDC25C, LYPD6, PODN, TGFBR1, PHLDA1, NR3C1, NDC80, KIF18A, REXO5, CDKN2C, COA4, TASOR,
GADL1, KCNQ2, SPC25, LHX9, NECAB1, SPC24, UNC119B, WNT5B, GPR85, RBBP7, FEN1, GNE, WDFY4, DONSON, TRIM28, RET, VEGFD, SKA1, H4C13, SPN, COL14A1, RUMY2, ZYG11B, ZBTB18, ROCK2,
HUNK, ZFP82, H4C9, H2BC26, GDI2, CKAP2L, CACNG4, CRYBG3, SPSB4, CNTNAP2, RPL7, HMX3, TNC, PIK3R1, SLC22A8, IFI44L, KIF20A, PSENEN, KIF23, PLEKHG2, NOMO3, SNX6, RPRD1B, RHOU, LMNB1,
RARS1, SSTR2, CDC25A, SEMA5B, PLPPR5, TP53INP2, FGF7, GPRIN3, PLSCR1, MSH6, TIMM17A, NDE1, CHCHD3, ANP32CP, TOM1L1, PCLAF, FCGRT, PLEKHG5, MEIS2, XRCC6, HNRNPUL1, DOP1B, RABEPK, MGAT5, RASL11B,
MED13, TACC1, EOMES, FMC1-LUC7L2, H4C14, CNR1, CLK2, IQGAP2, ACSL3, SGCB, PDIA6, SYPL2, POLD3, NHLH1, KPNB1, INKA1, LAMP2, H4C12, NRP2, GABBR2, GALE, TMSB15A, PTPRF, TFAP2A, ADCY7,
EPAS1, VAV3, PRKD3, ATIC, MELK, TCP1, MCUB, ISL1, ABCC4, OXCT1, PEAR1, CCSAP, HNRNPCL1, HNRNPCL2, PAPSS2, HJURP, FZD8, PCSK5, UHRF1, TSHR, PDZD4, CENPI, RHBDL3, MYLK, SRL,
FAM78B, NMNAT3, CCNE2, TCF7, NUTM2G, TMEM14C, ARSI, TACC3, CHAC1, DLG4, HOMER3, TRIB2, KANK2, CTSV, SLC25A48, ARSB, TRMU, CLSTN2, ATP1A1, TMED2, STAG1, BARD1, RAPGEF5, RBPMS, MTPN,
SYT6, OGDH, PDGFC, MVP, CADM2, NNAT, PCBP4, ADNP2, CCDC177, SLC35D2, PHOX2B, PHGDH, AHCY, NOL9, ANLN, HSPA8, SLC25A5, BCL7A, NCAPD3, HPCA, GFRA1, LRRTM1, ECEL1, SP8, L1CAM,
FASTKD4, SUGT1, GKAP1, IGFLR1, UGGT1, HYCC1, NTAN1, DISP3, CNOT6, CCDC117, MLXIPL, TMEFF2, PDE1A, ARHGEF39, GAS2L3, SLC7A1, CENPU, TP53I11, ZNF483, IRF5, AKR1C1, RCBTB2, CTPS1, LRATD1, RIMBP3C,
MUC5B, IDH2, EMILIN3, DCUN1D2, AKT1, PLCH2, ELAVL1, ITPRID2, CCT4, KREMEN1, SYNE2, VAPB, SNRPB, CENPE, SMC4, S1PR3, PLXNA3, AUNIP, HNRNPA2B1, CIP2A, CDC42EP3, STARD7, MRM1, POP1, NUF2,
P2RX3, RPUSD3, DHX9, C1QL3, KHDRBS1, PANX1, GPR162, TNS1, ERCC6L, RIMBP3, XRCC5, EML1, NOP58, GPR37L1, FN3KRP, LSS, POLE3, RUMY3, GTSE1, PGM1, ARHGAP9, MYO1C, CCT5, ACLY, SDHD,
TTYH2, PAGR1, ARHGEF17, INSM1, KIF4A, TMEM158, HNRNPU, NSD2, WFIKKN2, NT5DC2, EFNA2, AIMP2, GMNN, CALM2, USP18, CALY, CD82, CHD7, CNTN2, KIF4B, SCHIP1, SLC25A11, EPHA7, IRS1, KIF15,
ZNF687, POLR2J2, GTF3C6, FAM168A, ORC6, SETBP1, SETSIP, HSP90AA1, COBLL1, LOX, NACA, KLRG2, CDC45, CD302, IL4R, RRM2, RPS16, USP12, LRRC59, GPN3, CDH7, SNX5, CENPW, FYN, ODF2,
HAUS4, HNRNPC, PECR, MIS12, DVL2, SACK1D, SLC44A3, TOMM22, RAD18, CASZ1, EIF4E3, NELFE, NXPH1, PKIB, STMN1, CTXN1, ALK, ALDH7A1, FOXD1, GRIK2, SOX2, ASGR1, LDB3, MTMR1, ZNF48,
PSRC1, CSF3R, NUP205, ARHGAP28, SOWAHA, SON, CBS, TMEM119, TMEM141, SGO1, ATP1A3, PNMA2, COL16A1, MFN2, SYNJ2, H4C6, INSM2, ASCL1, ARL4D, SKP2, PODNL1, MTMR7, AP4E1, EIF1, KCNH3,
PDE6B

Study: PMC10319804
